# proteasomal protein catabolic process

Organism: Mus musculus
Source: Gene Ontology annotations
Aspect: biological process
Further genes annotated only to more specific terms: 506
Evidence codes: IBA biological aspect of ancestor; IDA direct assay; IEA electronic annotation; IGI genetic interaction; IMP mutant phenotype; ISO sequence orthology; ISS sequence or structural similarity

The chemical reactions and pathways resulting in the breakdown of a protein or peptide by hydrolysis of its peptide bonds that is mediated by the proteasome.

Genes annotated directly (25):
- Abcb1a (ATP-binding cassette, sub-family B member 1A): acts upstream of or within, IGI with Abcg2, Abcb1b PMID:26792401
- Abcb1b (ATP-binding cassette, sub-family B member 1B): acts upstream of or within, IGI with Abcg2, Abcb1a PMID:26792401
- Abcg2 (ATP binding cassette subfamily G member 2 (Junior blood group)): acts upstream of or within, IGI with Abcb1b, Abcb1a PMID:26792401
- Ankrd11 (ankyrin repeat domain 11): acts upstream of or within, IMP PMID:25413698
- Ate1 (arginyltransferase 1): acts upstream of or within, ISO (has input UniProtKB:Q13432) PMID:25970626 | involved in, IBA
- Bag6 (BCL2-associated athanogene 6): involved in, ISS; IEA; ISO
- Brinp1 (bone morphogenic protein/retinoic acid inducible neural specific 1): acts upstream of or within, IMP PMID:25732823
- Cuedc2 (CUE domain containing 2): acts upstream of or within, IMP PMID:27286733
- Cul4b (cullin 4B): acts upstream of or within, ISO (has input UniProtKB:P41220) PMID:25970626
- Ddb1 (damage specific DNA binding protein 1): acts upstream of or within, ISO (has input UniProtKB:P41220) PMID:25970626
- Ddi1 (DNA-damage inducible 1): involved in, ISS; IBA; IEA; ISO
- Ddi2 (DNA-damage inducible protein 2): involved in, ISS; IBA; IEA; ISO
- Fbxo44 (F-box protein 44): acts upstream of or within, ISO (has input UniProtKB:P41220) PMID:25970626
- Filip1l (filamin A interacting protein 1-like): acts upstream of or within, IMP PMID:26655467
- Ift80 (intraflagellar transport 80): acts upstream of or within, IMP PMID:35733270
- Nr1d1 (nuclear receptor subfamily 1, group D, member 1): involved in, IDA PMID:18227153; IDA PMID:21874017
- Nub1 (negative regulator of ubiquitin-like proteins 1): acts upstream of or within, IDA PMID:26797281 | involved in, IEA
- Pmaip1 (phorbol-12-myristate-13-acetate-induced protein 1): involved in, ISO
- Pmp22 (peripheral myelin protein 22): acts upstream of or within, IMP PMID:14627652
- Prpf19 (pre-mRNA processing factor 19): involved in, IMP PMID:17349974; IEA; ISO
- Psma8 (proteasome subunit alpha 8): involved in, IMP PMID:31358751
- Rnf170 (ring finger protein 170): acts upstream of or within, IMP PMID:31076723
- Trim21 (tripartite motif-containing 21): involved in, ISO
- Vcp (valosin containing protein): acts upstream of or within, ISO | involved in, ISS; IEA; ISO
- Vhl (von Hippel-Lindau tumor suppressor): acts upstream of or within, IMP (has input Hif1a) PMID:17981124

Genes annotated directly: involved in, IEA; ISO (18):
Dtx4 Psmb6 Psmb7 Prkn Psma7 Psmb1 Psma5 Psmb3 Psma1 Psmb5 Psma6 Psmb2 Psmb4 Marchf6 Psma4 Rnf41 Psma2 Psma3

Genes annotated directly: acts upstream of or within, ISO (8):
- Akirin2 (akirin 2)
- Cep63 (centrosomal protein 63)
- Ipo9 (importin 9)
- Rnf7 (ring finger protein 7)
- Setd2 (SET domain containing 2)
- Socs6 (suppressor of cytokine signaling 6)
- Ubr4 (ubiquitin protein ligase E3 component n-recognin 4)
- Ubr5 (ubiquitin protein ligase E3 component n-recognin 5)

Genes annotated directly: involved in, IEA (4):
Derl2, Derl1, Faf2, Derl3

Identifier: GO:0010498
Synonyms: proteasome-mediated protein catabolic process; proteasome-mediated protein catabolism
Parent terms: is a protein catabolic process
Child terms with annotated genes: proteasomal ubiquitin-independent protein catabolic process (4); ERAD pathway (94); proteasome-mediated ubiquitin-dependent protein catabolic process (469)
